Regulator (lncRNA or gene): GPC3-AS1 (GPC3 antisense RNA 1)
Species: Homo sapiens
Database: LncTarD

Positively regulated targets (1):
- GPC3 (glypican 3): Hepatocellular carcinoma, histone modification, cancer progression(+);cell proliferation(+);cell migration(+); PMID 27573079
